# renal coloboma syndrome

Organism: Homo sapiens
Source: GenCC gene-disease validity submissions

Genes (1):
- PAX2 (paired box 2): strong (autosomal dominant, Labcorp Genetics (formerly Invitae)) PMID:8943028 PMID:11461952; supportive (autosomal dominant, Orphanet) PMID:20301624 PMID:22213154; definitive (autosomal dominant, G2P) PMID:2644560 PMID:3377002; strong (autosomal dominant, PanelApp Australia) PMID:21654726 PMID:24676634

Identifier: MONDO:0007352
